Organism: Homo sapiens
Source: Probes & Drugs

Targets (4):
- CYP2D6 (cytochrome P450 family 2 subfamily D member 6 (gene/pseudogene)): biochemical pActivity 6.75
- LEF: biochemical pActivity 4.9
- CYP1A2 (cytochrome P450 family 1 subfamily A member 2): biochemical pActivity 4.9
- TSHR (thyroid stimulating hormone receptor): biochemical pActivity 4.5

Compound: PD119119
